# response to aluminum ion

Organism: Mus musculus
Source: Gene Ontology annotations
Aspect: biological process
Evidence codes: IEA electronic annotation; ISO sequence orthology

Any process that results in a change in state or activity of a cell or an organism (in terms of movement, secretion, enzyme production, gene expression, etc.) as a result of an aluminum ion stimulus.

Genes annotated directly (4):
- Alad (aminolevulinate, delta-, dehydratase): involved in, IEA
- Glud1 (glutamate dehydrogenase 1): involved in, ISO
- Lonp1 (lon peptidase 1, mitochondrial): involved in, IEA
- Xdh (xanthine dehydrogenase): involved in, ISO

Further genes annotated to more specific terms (1):
Becn1

Identifier: GO:0010044
Synonyms: response to aluminium ion; response to aluminum
Parent terms: is a response to metal ion
Child terms with annotated genes: cellular response to aluminum ion (1)
